# PSME4

Organism: Homo sapiens
Source: Enrichr library BioPlex 2017
Set type: proteins that physically interact with the named protein or belong to its complex
Resource: http://bioplex.hms.harvard.edu/

Genes (12):
A1BG, FDPS, KLHL10, PSMA1, PSMB1, PSMB2, PSMB3, PSMB4, PSMB7, PSMB9, SLX1A, TAF7L
